Organism: Mus musculus
Source: miEAA, GO Annotations indirect mature

microRNAs (1):
mmu-miR-9-5p

microRNA set: determination of left/right asymmetry in nervous system (GO:0035545)
